# protein insertion into mitochondrial inner membrane from matrix

Organism: Aspergillus nidulans FGSC A4
Source: Gene Ontology annotations
Aspect: biological process
Evidence codes: IBA biological aspect of ancestor

The process in which a protein is incorporated into the mitochondrial inner membrane from the matrix side. This includes membrane insertion of newly synthesized mitochondrially-encoded proteins, and insertion of nuclear-encoded proteins after their import into the mitochondrial matrix.

Genes annotated directly: involved in, IBA (5):
ANIA_08229, ANIA_03131, ANIA_06397, ANIA_05724, ANIA_07549

Identifier: GO:0032979
Synonyms: insertion of proteins into the mitochondrial membrane from the inner side; protein insertion into mitochondrial inner membrane from matrix side; protein insertion into mitochondrial membrane from inner side
Parent terms: is a inner mitochondrial membrane organization; is a protein insertion into mitochondrial membrane
